GOMF_UDP_PHOSPHATASE_ACTIVITY
Homo sapiens, MSigDB 2026.2.Hs, GO molecular function

UDP phosphatase activity

Exact source: GO:0045134

Members (9):
ENTPD6 ENTPD4 ENTPD5 ENTPD3 ENTPD2 ENTPD1 CANT1 ENTPD7 ENTPD8
